Organism: Homo sapiens
Source: Harmonizome dataset COMPARTMENTS Text-mining Protein Localization Evidence Scores
Set type: cellular component
Association: protein-cellular component associations from automated text-mining of biomedical literature
Measurement: association by text-mining

Genes (549):
PPARA, CAT, PPARG, PPARD, AGXT, ACOX1, SLC25A17, GNPAT, DAO, ABCD1, CRAT, PEX14, HSD17B4, HAO2, HAO1, EHHADH, SCP2, PEX1, ACAA1, PEX6, PEX2, ABCD3, ABCD2, ACOX3, PEX19,
PEX3, INS, ACOX2, PEX16, PEX5, PEX12, AMACR, PHYH, MDH1, RXRA, FASN, PEX13, MDH2, GOT2, PIPOX, SCD, SOD2, SLC27A2, DECR1, PEX26, SREBF1, GPX1, GPX5, PEX7, PEX10,
GPX4, LEP, LPL, DDO, ACAA2, EPHX2, CD36, ACAT1, ECI2, UCP2, PMVK, BAAT, PEX11B, POLK, HACL1, CYP4A11, SCARB1, PTGS2, NR1H4, MVK, HADH, GSTA3, UCP1, GSTA1, GSTA4,
GSTA2, CPT1A, PAOX, ABCD4, CYP4A22, ECHS1, ACOT8, FABP4, SCARB2, FADS1, G6PD, FADS2, PEX5L, NR1H3, TNF, GSR, HADHA, PRDX5, ELOVL1, ACAT2, NR1I3, UCP3, ACADSB, CS, DNM1L,
EXOSC4, PEX11A, ACADL, ACADM, LIPE, ACADVL, ECH1, CYP2E1, HMGCR, APOC3, COASY, ECI1, CSTB, ALB, ACP3, ACMSD, ACOT4, CYP2B6, ABCA1, GRHPR, KLK15, IDH2, CFB, CHKB, ACSL1,
RETN, PPARGC1A, SIRT1, CYP4F3, ANGPTL4, FDPS, CPT2, MVD, ACOT1, NR3C1, FIS1, GAPDH, CYP7A1, MLYCD, DR1, SERHL, TYSND1, FAR1, CROT, HSDL2, VDR, UGT1A3, EPHX1, HADHB, HMCES,
IL1B, LONP2, UGT1A5, AGPS, IL6, CEBPD, IRS1, ACSS2, HSD17B1P1, UGT1A9, FA2H, SREBF2, FAR2, PFKM, ACACB, UGT1A1, ALPG, ALPL, ALPP, UGT1A7, NOS3, SULT2A1, UGT1A10, UGT1A4, UGT1A8,
HNF4A, MOCS2, PGAM5, DHRS4, PLIN2, G6PC1, FDFT1, XDH, GGT1, ELOVL5, MPV17L, AHR, GSTM2, FAAH, ALLC, AKT1, DAOA, RXRB, HPSE2, APOE, CYP4F2, DBI, IDE, NCOA1, CCL2,
PPIG, PLIN1, ALDH3A2, GCG, ADIPOR2, RARS1, FGF21, APOA1, SLC27A5, NT5E, DECR2, GSTK1, ACE, MFF, NR1I2, MPV17, PRODH, GLDC, ACBD5, POR, NAMPT, GPI, VCAM1, TGFB1, GGT2P,
DNAH8, CYB5A, MED1, PTGES, ACSBG1, ZNF202, IDH1, ACO2, CCND1, UBE2H, UGT2A1, CYP1A1, ACADS, ESR1, APOB, SUOX, PKLR, GCDH, HMGCLL1, GCK, PXMP4, SLC2A2, LPA, JUN, ACSL4,
PTGDS, LDHA, PXT1, PNPLA8, FOXO1, THRA, PFAS, ACOT12, GUSB, CYP4B1, PTGIR, UBE2D2, MTTP, GOT1, B3GAT2, ACACA, PLAAT1, APOA2, LOX, CCDC62, INSR, HHAT, AOX1, FRRS1L, SLC27A1,
POMC, MMP9, DNM1, IDI2, NUDT7, PTGR3, TXN, RBP4, ACOT2, NCOR1, PKM, HMOX1, LGALS4, IGF1, TFAM, CYP3A4, EXD3, SRPK3, RXRG, TKT, UMPS, ADIPOR1, MARF1, FBXO8, URAD,
UGT2B11, PC, QPRT, ELOVL3, LDHB, ACSS1, NQO1, MID1IP1, TRIM37, CASP3, NUDT12, SHMT1, UGT2B10, IL4I1, UGT2B15, ABCG8, NR0B2, SLC27A4, PEX11G, SLC25A20, HPGDS, OTC, LDLR, RNF138, AFP,
PTGS1, CNR1, PCNA, PGLS, ABCG1, CEBPB, SLC35A2, HSPA4, ALOX15, GAPDHS, PCYT2, UGT3A2, UGT2B7, UGT2A3, UGT3A1, ADIG, ACLY, ACSS3, PNPLA2, CCDC33, SP1, NSL1, SMOX, PGD, ZNF746,
SEMA6B, FBP1, KLF5, NR2F2, PSAT1, SHMT2, SERPINE1, ISOC1, STAT3, WNT10B, UGT2B28, MAVS, MECR, DCXR, LEPR, BBOX1, LDHAL6A, BAX, HMGCS2, ESRRA, FABP3, TMEM245, ZFAND6, PTGIS, CYP19A1,
FABP12, ACSF2, PRDX4, HSD17B6, PGK1, SLC2A1, GAST, AWAT1, FABP2, CYP27A1, ULK1, DHFR, AGXT2, GIMAP1, TP53, DNAJC7, JADE2, KIR2DL3, NRIP1, MGAM, ESRRG, GSTP1, SOCS3, PCK2, GPT2,
PCK1, ARSH, MMP2, ME2, DEPP1, LPIN1, CYP8B1, NR2C1, SOAT1, TKTL2, TLR4, DPP4, MLXIPL, TTR, RUNX2, AKR1B1, CYP2C9, TPI1, AP1AR, ALDOB, MPO, ODC1, SLK, ALDH3A1, CXCL8,
MCAT, HRAS, NFE2L2, HCAR2, KIR2DL1, IDI1, SLC22A1, AR, RETSAT, HK1, HMGCL, ACOT7, HMX1, ALDH9A1, ENY2, HIF1A, AKR1C3, PLA2G1B, SETBP1, ELOVL7, TXNRD2, FFAR1, TSEN2, FOS, FGF19,
PGF, G0S2, HMGCS1, CYP2A13, GPX3, PLP1, ICAM1, NELL1, ADD1, ME1, PPCS, MRPL2, CFD, DGAT1, TMLHE, FAM3A, EGFR, TCL1A, RIGI, IMMT, CHD9, PPP2R3B, DLK1, CSN1S1, CYP1A2,
GLIS2, IGKV1D-42, SERF1B, SERF1A, SERPINB6, COQ5, ABCG5, NOS2, PLTP, BGLAP, CREB1, EDN1, CPT1C, MGST1, VEGFA, GNPNAT1, CHPT1, LDHC, CEPT1, GCM1, CALML3, RBKS, PGK2, GK, KCNK3,
GNPDA1, ATG10, MBOAT2, RPIA, DHODH, EIF3K, PCYT1B, UPRT, UPP1, MAP9, SLC6A1, PGM3, GLUD2, CA10, HK2, MPI, GGPS1, MLST8, GRAP2, SLC35B2, GPT, LDHAL6B, PCYT1A, ALDOC, PGAM2,
AK2, A4GALT, UGP2, BPGM, GLUD1, PGAM1, ALDOA, FSCN1, GCNT2, WIPF2, APRT, PYGB, PYGL, TCHH, PYGM, CES1, MPG, SOCS2, TAT, ATG12, PER1, DPAGT1, PRDX6, HTRA1

Gene list: peroxisome
A small organelle enclosed by a single membrane, and found in most eukaryotic cells. Contains peroxidases and other enzymes involved in a variety of metabolic processes including free radical detoxification, lipid catabolism and biosynthesis, and hydrogen peroxide metabolism. (Gene Ontology, GO_0005777)
